Organism: Danio rerio
Source: Alliance of Genome Resources disease annotations
Evidence codes: IEA electronic annotation; TAS traceable author statement

Associated genes (6):
- inpp5d (inositol polyphosphate-5-phosphatase D): implicated via orthology, IEA based on Inpp5d (Mmu)
- optn (optineurin): implicated via orthology, IEA based on OPTN (Hsa)
- sqstm1 (sequestosome 1): implicated, TAS (zf4282) PMID:40085271 | implicated via orthology, IEA based on SQSTM1 (Hsa), Sqstm1 (Mmu)
- tnfrsf11a (tumor necrosis factor receptor superfamily, member 11a, NFKB activator): implicated via orthology, IEA based on TNFRSF11A (Hsa), Tnfrsf11a (Mmu)
- tnfrsf11b (tumor necrosis factor receptor superfamily, member 11b): implicated via orthology, IEA based on TNFRSF11B (Hsa)
- vcp (valosin containing protein): implicated via orthology, IEA based on VCP (Hsa)

Further genes annotated to more specific terms (17):
zgc:136908 msi2a znf687b znf687a anxa11a hnrnpa1b egf msi1b psmc5 hnrnpaba msi2b pfn1 tnfa anxa11b tnfb hnrnpa1a hnrnpa3

Disease: Paget disease of bone
A bone formation disease that has material basis in hyperactive osteoclast which results in abnormal osteoblast bone formation located in skull, located in pelvis, located in vertebral column, located in set of limbs.
Identifier: DOID:5408
Synonyms: osseous Paget's disease; osteitis deformans; Paget's bone disease; Paget's disease of bone; Paget disease, bone; Paget disease of bone, familial
Parent terms: is a hyperostosis
Child terms with annotated genes: inclusion body myopathy with Paget disease of bone and frontotemporal dementia (15); Paget disease of bone 7 (1); Paget disease of bone 2 (1); Paget disease of bone 3 (1); Paget disease of bone 5 (1); Paget disease of bone 6 (2)
